HBS1L
Homo sapiens, Enrichr library BioPlex 2017

Set type: proteins that physically interact with the named protein or belong to its complex
Resource: http://bioplex.hms.harvard.edu/

Genes (15):
CACNG2 EIF1AD EXOSC1 EXOSC3 EXOSC7 EXOSC8 GCHFR ISOC2 JMJD6 LAMP3 LIN9 MSX2 RAB39B STK25 UHRF1
